NONHSAG052929
Homo sapiens, miEAA, NPInter mature

microRNAs (3):
- hsa-miR-328-3p
- hsa-miR-5195-3p
- hsa-miR-145-3p
